Organism: Homo sapiens
Source: Harmonizome dataset DISEASES Text-mining Gene-Disease Association Evidence Scores
Set type: disease
Association: gene-disease associations from automated text-mining of biomedical literature
Measurement: association by text-mining

Genes (55):
SMPD1, GMCL1, MEI1, KIT, DESI2, PSMC3IP, UBE2B, SPO11, TRIO, TNP1, PDCL2, CAPN1, CMA1, NPHS2, ASAH1, SMPD2, ATN1, TNFRSF8, KCNN4, TIE1, TERF1, GPR162, UBE2H, PGM1, CASP8,
S1PR1, DECR1, VAV1, AXIN2, PDGFRA, ENG, SNRNP70, GAPDH, TET2, IFNA2, FIP1L1, ANPEP, GADD45A, GLS, NOX4, CDH5, CADM1, IL6R, GRB2, CD63, KITLG, ANXA5, NPHS1, CD68, GLS2,
PDGFRB, MBTPS1, CASP3, TGFB2, CBS

Gene set: aggressive systemic mastocytosis
